# inositol-3-phosphate synthase activity

Organism: Aspergillus nidulans FGSC A4
Source: Gene Ontology annotations
Aspect: molecular function
Evidence codes: IBA biological aspect of ancestor; IEA electronic annotation

Catalysis of the reaction: D-glucose 6-phosphate = 1D-myo-inositol 3-phosphate. This reaction requires NAD, which dehydrogenates the CHOH group to CO at C-5 of the glucose 6-phosphate, making C-6 into an active methylene, able to condense with the aldehyde at C-1. Finally, the enzyme-bound NADH reconverts C-5 into the CHOH form.

Genes annotated directly (1):
- ANIA_07625 (inositol-3-phosphate synthase INO1): enables, IBA; IEA

Identifier: GO:0004512
Parent terms: is a intramolecular lyase activity
